positive regulation of vascular associated smooth muscle cell apoptotic process
Canis lupus familiaris, Gene Ontology annotations

Any process that activates or increases the frequency, rate or extent of vascular associated smooth muscle cell apoptotic process.

Identifier: GO:1905461
Synonyms: positive regulation of vascular smooth muscle cell apoptotic process; positive regulation of VSMC apoptotic process; up regulation of vascular associated smooth muscle cell apoptotic process; up regulation of vascular smooth muscle cell apoptotic process; up regulation of VSMC apoptotic process; up-regulation of vascular associated smooth muscle cell apoptotic process
Parent terms: is a positive regulation of smooth muscle cell apoptotic process; is a regulation of vascular associated smooth muscle cell apoptotic process
Regulates: positively regulates vascular associated smooth muscle cell apoptotic process
Aspect: biological process
Evidence codes: IEA electronic annotation

Genes annotated directly: involved in, IEA (4):
MFN2, E2F3, SOD2, PDCD4
